# PKBbeta (AKT serine/threonine kinase 2)

Organism: Homo sapiens
Source: KEA3, NetworKIN library
Content: substrates predicted by NetworKIN

Predicted substrates (224):
SLC9A1, SRSF5, FES, BCL2L1, CRTC2, FOXO4, MYOG, PKN2, MAST1, CTNNB1, WNK1, SMAD5, PDCD4, PIK3CD, IRS2, SRSF1, KHDRBS1, SRC, TNS1, PDE3B, XPO1, ERBB3, BLNK, PPP1R12A, PLEC,
PPP1R3A, NONO, MAST2, AKT2, INPPL1, SLC2A4, CLIP1, MYCBP2, NF1, EZH2, BRAF, TBX3, RNPS1, IRS1, PRKCQ, MLH1, RAF1, FANCA, BLVRA, CDKN1B, SH2B2, TSC1, NCOR1, SIK2, BCL10,
CD2AP, DNAJC6, RPS6KB1, PIK3R5, RPS6, ILK, NUP93, SPRY2, EPS8, PHIP, PRKDC, MAP3K5, KCNJ1, STXBP5, CHEK1, MST1R, HSP90AA1, ARFIP2, ACTA1, MYC, RPTOR, XIAP, ESR1, PIK3CB, GYS2,
GTF2F1, PHKA1, MAP2K4, TBC1D1, MSH6, KMT2A, FOXO3, GYS1, SKP2, PDPK1, PXN, SIK1, SRSF7, GRB14, NEFL, U2AF1, FOXG1, ACTB, STXBP4, PAK2, NADK, STX4, EIF4EBP1, KCNJ11, TP53,
FOXO1, JAK1, MNX1, SLC2A1, PDE3A, GAB2, PIP5K1C, GRB10, SRSF6, MAPKAP1, RAB11FIP5, EZR, CASP9, PRPF8, SOS1, CCAR1, CEBPB, TBC1D4, CASP3, ITPR3, NCOR2, EPHA2, CREB1, HNRNPA1, PDK1,
MAP2, NUP155, CTNND1, MBD3, SRSF2, NUP153, NKX3-1, HMOX1, ITSN1, GSK3A, MAP3K11, ALYREF, CD44, AKT1, NT5C, TSC2, PPARGC1A, CARD11, SETDB1, SRSF4, ITPKB, PRR5L, DDX23, PRKACA, APC,
ABI1, FLCN, SLC9A3, RELA, AGPAT2, NOS3, RALGAPA2, SNRNP70, EP300, PPP1CC, RBM5, HDAC1, SETD2, PTPN1, PIK3R1, S1PR1, CSNK1D, IKBKB, CPSF7, RBM8A, PLCB3, VASP, BRCA1, PPP1R3D, FLNA,
PRKCI, PIKFYVE, MAP3K8, CDK6, STK11, NFKBIA, MSN, RICTOR, RPL18A, CCNE1, ALDH7A1, PCF11, PRKAG2, ADCY6, MYOD1, VAMP2, MTOR, EIF4B, CHD4, BAD, SF3B2, CREBBP, AR, SORBS1, CACNG2,
MAPK8IP1, MEF2C, PPP1CB, ARHGEF7, SRRM1, SRSF11, CHUK, TAB2, INSR, TERT, NFATC2, PLXNB1, MAST3, OGT, SRSF3, NKTR, FSHR, RPS7, PTEN, ERBB2, ACAP1, POLDIP3, BCAR3, PARD3
